# tubulinopathy

Organism: Saccharomyces cerevisiae S288C
Source: Alliance of Genome Resources disease annotations
Evidence codes: IEA electronic annotation; IMP mutant phenotype; ISS sequence or structural similarity

A congenital nervous system abnormality characterized by complex cortical malformations including in most cases dysmorphic basal ganglia that has material basis in mutation in one or more of the tubulin genes.

Associated genes (3):
- TUB1 (alpha-tubulin TUB1): implicated via orthology, IEA based on Tuba1a (Mmu)
- TUB2 (beta-tubulin): implicated, IMP PMID:34869359; ISS based on TUBB2A (Hsa), TUBB3 (Hsa) PMID:34869359
- TUB3 (alpha-tubulin TUB3): implicated via orthology, IEA based on Tuba1a (Mmu)

Identifier: DOID:0112227
Parent terms: is a autosomal genetic disease; is a congenital nervous system abnormality
